Organism: Danio rerio
Source: Gene Ontology annotations
Aspect: biological process
Evidence codes: IMP mutant phenotype

Genes annotated directly (7):
- foxc1a (forkhead box C1a): acts upstream of or within, IMP PMID:25724646
- cnpy1 (canopy FGF signaling regulator 1): acts upstream of or within, IMP PMID:21628557
- nucleolin (nucleolin multifunctional protein): acts upstream of or within, IMP PMID:35762670
- ptpro (protein tyrosine phosphatase receptor type O): acts upstream of or within, IMP PMID:23361036
- hspa8 (heat shock protein 8): acts upstream of or within, IMP PMID:24466061
- htra1a (HtrA serine peptidase 1a): acts upstream of or within, IMP PMID:22949504
- spry4 (sprouty homolog 4 (Drosophila)): acts upstream of or within, IMP PMID:21177344

Further genes annotated to more specific terms (18):
il17rd, sp1, dstyk, wnt8a, sp4, sulf2b, sulf2a, sp3b, supt5h, sall1a, ext2, churc1, zeb2a, inppl1a, sp8b, sp9, extl3, sp3a

GO term: regulation of fibroblast growth factor receptor signaling pathway
Any process that modulates the frequency, rate or extent of fibroblast growth factor receptor signaling pathway activity.
Identifier: GO:0040036
Synonyms: regulation of FGF receptor signaling pathway; regulation of FGF receptor signalling pathway; regulation of FGFR signaling pathway
Parent terms: is a regulation of signal transduction; is a regulation of cellular response to growth factor stimulus
Regulates: regulates fibroblast growth factor receptor signaling pathway
Child terms with annotated genes: negative regulation of fibroblast growth factor receptor signaling pathway (8); positive regulation of fibroblast growth factor receptor signaling pathway (11)
